Compound: PD085897
Species: Homo sapiens
Database: Probes & Drugs

Targets (4):
- CALCR (calcitonin receptor): cellular pActivity 5.5
- CALCRL (calcitonin receptor like receptor): biochemical pActivity 7.74; cellular pActivity 9.74
- RAMP1 (receptor activity modifying protein 1): cellular pActivity 9.19
- RAMP3 (receptor activity modifying protein 3): cellular pActivity 6.23
